Organism: Homo sapiens
Source: miEAA, miRPathDB WikiPathways mature

microRNAs (8):
hsa-miR-128-3p hsa-miR-155-5p hsa-miR-203a-3p hsa-miR-218-5p hsa-miR-224-5p hsa-miR-33b-5p hsa-miR-433-5p hsa-miR-4640-3p

microRNA set: NRF2-ARE regulation
